Set: DRAP1
Species: Homo sapiens
Database: Harmonizome dataset Pathway Commons Protein-Protein Interactions
Description: DR1-associated protein 1 (negative cofactor 2 alpha). Transcriptional repression is a general mechanism for regulating transcriptional initiation in organisms ranging from yeast to humans. Accurate initiation of transcription from eukaryotic protein-encoding genes requires the assembly of a large multiprotein complex consisting of RNA polymerase II and general transcription factors such as TFIIA, TFIIB, and TFIID. DR1 is a repressor that interacts with the TATA-binding protein (TBP) of TFIID and prevents the formation of an active transcription complex by precluding the entry of TFIIA and/or TFIIB into the preinitiation complex. The protein encoded by this gene is a corepressor of transcription that interacts with DR1 to enhance DR1-mediated repression. The interaction between this corepressor and DR1 is required for corepressor function and appears to stabilize the TBP-DR1-DNA complex. [provided by RefSeq, Jul 2008] (NCBI Entrez Gene Database, 10589)
Link: http://www.ncbi.nlm.nih.gov/gene/10589
Set type: interacting protein
Association: protein-protein associations from low-throughput or high-throughput protein-protein interaction data
Measurement: association by data aggregation

Genes (238):
WDR5, FOXK1, HNRNPC, PPP2R3B, RPS6, RFC2, RPL38, SYNE1, DENND6B, RAD23B, POLR3C, PARP1, MPO, CIRBP, RPL39L, CNOT8, POLR2H, C1orf35, NOPCHAP1, SART3, TAF9B, SPRR4, TK1, CCNG1, POLB,
SNRPB2, TAF9, NR4A1, GARIN6, TMA7, DUX3, KLF3, FOS, FTSJ3, POLR2E, POLE3, PCLO, GTF2I, SNRPD3, HNRNPD, ERI1, PPARG, CMSS1, ZEB1, GPATCH4, HNRNPDL, PDAP1, RPA1, SRPK2, ZNF239,
SPACA9, SRP9, RPS14, RPS24, OTUD6B, HMGB1, RPS23, TOP1, CDKN2C, HNRNPAB, HMGA1, NFYB, XPA, SRP19, IFRD2, DYNC1I1, RPS28, MGME1, H1-3, ELOF1, XRCC5, RPS26, SRSF9, POLR1C, SRP14,
POU2F1, RBMS1, UBE2S, RFC1, SLAIN2, DEXI, GLIPR2, RPS15A, RNASE3, PSMD4, AURKA, EHHADH, KANSL2, EBAG9, TBP, TMEM252, SUB1, RFC5, SPANXN4, SATB1, HRAS, POLRMT, POLG, SMAD2, PIK3R3,
CCDC28A, FGF12, RPS8, REPIN1, CTTN, RBMX, SMAD3, RPL22, ARHGEF10L, PRR15, TTF2, MSH3, SSBP1, CYREN, HNRNPA0, MAPKAPK5, RPA3, RPL17, LMO2, RPS18, SERTAD1, MSH2, RPL30, H1-5, PNKP,
FEZ2, RPS10, NOL7, RFC3, DR1, RALY, PIN4, PSIP1, AMMECR1L, POLR3D, GCC1, RFC4, RPL24, CALU, IPPK, RPL4, DAZAP1, CCNB3, RPL23, CLIP4, XRCC6, MAPKAPK3, BANF1, PRKDC, RPS11,
H1-2, TTLL7, NCBP3, RAD51AP1, XRCC1, LYZ, RPS2, INTS3, HSPA8, MSL3, SUPT16H, POLR3F, HYCC2, HP1BP3, RPL31, JMY, ALYREF, PTBP1, RPS13, POLR3B, TERF1, TPD52L2, UBA52, TNFRSF14, PCBP1,
RPL36A, DNAJB11, LIG3, CSNK2A2, HMGN3, KAT2A, HMGB2, RBM39, VCY, RABEPK, RPS3, NOP16, FOXH1, SNRPA1, SMARCAL1, EIF1AY, MNDA, SRSF5, SNRPD2, PLEKHF2, ASXL1, HSPBP1, TRIM44, MAP2, C8orf33,
RPS7, AZU1, POLR3A, SET, UBD, EPB41L4A, C19orf53, RPA2, KDM4D, RSL1D1, TBC1D22B, RPS25, HMGB3, RPL35, DNAJC9, RPS4X, H4C6, MPG, SPC24, FEZ1, SUMO3, DNAJC8, DDX55, H1-10, RPL23A,
ANAPC15, RPL29, SMAD4, CTSG, RPL37, APP, UBC, YBX1, ASF1A, HNRNPU, VRK1, TFAM, NOC2L
